dihydrolipoyllysine-residue acetyltransferase activity
Macaca mulatta, Gene Ontology annotations

Catalysis of the reaction: N(6)-[(R)-dihydrolipoyl]-L-lysyl-[protein] + acetyl-CoA = N(6)-[(R)-S(8)-acetyldihydrolipoyl]-L-lysyl-[protein] + CoA.

Identifier: GO:0004742
Synonyms: dihydrolipoamide S-acetyltransferase activity
Parent terms: is a S-acetyltransferase activity; is a catalytic activity, acting on a protein
Aspect: molecular function
Evidence codes: IBA biological aspect of ancestor; IEA electronic annotation

Genes annotated directly (3):
- DLAT (dihydrolipoamide S-acetyltransferase): enables, IBA; IEA
- F7CRT4: enables, IBA; IEA
- PDHX (pyruvate dehydrogenase complex component X): enables, IEA
